Organism: Homo sapiens
Source: GenCC gene-disease validity submissions

Genes (1):
- HPGD (15-hydroxyprostaglandin dehydrogenase): strong (autosomal recessive, Ambry Genetics); strong (autosomal recessive, Genomics England PanelApp); strong (autosomal recessive, Labcorp Genetics (formerly Invitae)) PMID:250330 PMID:17551338; definitive (autosomal recessive, G2P)

Disease: hypertrophic osteoarthropathy, primary, autosomal recessive, 1
Identifier: MONDO:0024546
